Organism: Homo sapiens
Source: Enrichr library Rummagene signatures
Set type: gene sets mined from supplementary tables of open-access papers
Resource: https://rummagene.com/

Labelled down (1085):
IREB2, ACBD3, TRIP11, TP53INP2, ATF1, RNF19A, STRN, CHAMP1, ZKSCAN8, YPEL5, COBLL1, TUT4, EMB, FBXW11, AGFG1, PLOD2, BTBD1, ETNK1, SMCHD1, PLEKHA1, ZBTB11, MATN2, CEP170, SKIL, CLCN3,
ARID4B, PRICKLE2, LRP1, ABITRAM, CDH4, HS2ST1, SEC24A, RIPK2, DZIP1, ANKRD1, NDUFA5, GJA1, TMEM47, PCNX1, RAB11FIP2, TANC1, PHC3, LMBR1, EFCAB14, KPNA1, TRUB1, CREBL2, ZNF562, OSGIN2, STX17,
FGF2, BTG2, EAF1, LTN1, CLINT1, ELMOD2, EXOC6B, FAM135A, HINT3, MIA2, SERPINB1, CTAGE4, MRTFB, KCNH1, CSGALNACT1, SMG1, STK32A, STXBP6, CCSER2, GPC6, LTBP1, LRRC1, MED23, AQR, PPM1D,
RSRC2, UFL1, TMED5, FLRT2, MED13L, TP53INP1, CTTNBP2NL, TFPI, COL5A1, LPCAT2, TIGAR, EPB41L2, CYLD, RPE, DNAJB4, SLC16A4, STXBP4, NBN, FN1, MATN3, CCDC186, PALS1, NAMPT, TOP2B, MSANTD4,
ACTR3, LGR4, HEG1, PLPBP, PRKAR1A, FBN1, UBE2G1, BRMS1L, DKK1, TRIO, STX7, EIF2AK2, VPS54, DPH3, NRIP1, KLHL28, ANO5, UHRF2, ARL6IP5, IL1R1, PLSCR4, NBR1, SGCB, IGF2R, ARHGAP42,
DOCK4, ZNF260, HEATR5A, UBE2B, CPEB2, SIRT1, STAM2, SYNE1, MICU3, IMPACT, COPB2, PAIP1, ATP6V1A, ERBIN, CACNA1H, ADO, GALNT1, ZNF148, ATXN7, IGF1R, PPP4R3B, CCN2, ZNF12, MYBL1, FEM1B,
CACNA2D1, SYT1, RHOT1, FAM199X, GNG12, TMED7-TICAM2, YES1, CDC73, TMTC3, ROCK1, ICE1, FZD6, MIER3, BIRC6, SMIM13, MCCC2, COL4A1, GALC, FGB, SPRED1, HIGD1A, CBR4, CTAGE1, ATE1, PKN2,
CAPN7, DENND4A, THUMPD3, AP3B1, DYNLT3, AKR1C3, STEAP2, CYP26B1, KDM6A, GABARAPL1, ERMP1, HLTF, ZMYM5, BLOC1S2, TANC2, HELZ, GLS, TSPAN6, UBLCP1, ARHGAP29, SPATA18, XRN1, CDK6, PREPL, PGAP4,
ROBO1, ZDHHC21, FBXW8, PDGFC, SLC25A36, NFE2L2, MAOA, COL5A2, COG3, GNA13, CCPG1, SVEP1, CYP4V2, CNST, ASH1L, SMNDC1, RASA2, DST, RCAN1, CAMSAP2, PTCD2, GOLGA5, FZD5, PRKCI, CCNT1,
ELL2, NEBL, MYNN, RPS6KA6, ATM, RBM12B, NIPA1, H3-3A, AP1AR, RYBP, DSTN, NUP153, KRAS, LATS2, WDR11, LIG4, KRABD5, NEDD9, OCRL, PIKFYVE, REEP3, RLIM, KSR2, DUSP11, RPS6KA3,
ZBTB41, UBA3, KIF2A, EIF4E, TAF2, NUFIP1, EGFR, DZIP3, PEAK1, SANBR, TMEM64, SHTN1, USP14, CAPZA2, LRCH3, HORMAD1, SLC26A2, BMPER, JADE3, DTX3L, RANBP2, SESTD1, FKBP5, SECISBP2L, AHR,
CUL3, CSNK1G1, DHX15, SNX13, LMCD1, SOCS5, SP3, IGF2BP3, SCYL2, C5, WDFY1, CHD1, RABGAP1, SMAD2, PPP6C, DMXL1, TPM4, IMPA1, UGGT2, TRPM7, PHF6, PLRG1, CDKN1A, REST, GMFB,
ACTR6, FRS2, PLS1, SENP7, CLDN1, AKAP11, PARP4, RAPGEF2, MSI2, MRPL42, RIOK3, DIP2B, SETX, CBL, ABHD4, SCAF8, SPRYD7, WDFY3, ZMYM2, CLASP1, WDR7, OSBP, BDP1, MBNL1, DHX40,
PJA2, NFYB, RABL3, ARID5B, CSNK2A3, TMEM106B, ELOVL7, RICTOR, ATP6V1C1, ZDHHC17, RIF1, ZNF780A, USP15, RPF2, ATP6V1G1, TWSG1, ATAD1, MBNL2, EPB41L4B, WASHC4, PANK2, FAT1, CYB5R4, GOLGB1, DYRK2,
RRM2B, ARHGEF12, WDR36, PDE10A, KIAA1958, UBE2H, SF3B1, KDM5B, GORASP2, YTHDF3, AFF4, SERINC1, RAB3GAP1, ZYG11B, RAB11A, ANKRA2, SLC30A1, ETAA1, UHMK1, SMIM15, NCOA2, UACA, CDK17, EEA1, RALGAPB,
DYNC2H1, DCUN1D4, CCDC6, MON2, ZNF25, ORC2, LRPPRC, LANCL1, CFH, SERINC3, COL4A6, VTN, MYSM1, RAB11FIP1, NAA30, EIF2AK3, ZFYVE9, VPS13A, ARIH1, FCHO2, FAM120A, MUC13, RPS27L, NMD3, PAPSS2,
TCF12, MEF2A, PPM1A, VPS13B, GAN, RAB21, TAOK1, ZNF800, PPTC7, ARL1, NUP160, GADD45A, SPOPL, TM2D2, ZSWIM6, FBN2, UBQLN1, AOX1, DNAJC6, RCHY1, DNAJB14, VTA1, POF1B, SERPINE2, EFEMP1,
TRMT13, EGLN1, ATL2, PIK3CB, UBA6, SOS2, ITCH, GOSR1, CCDC91, NABP1, GBE1, MAP2, HECTD4, SCRN1, RAP1A, CLPX, NUFIP2, ZFAND5, PARP14, SACS, HPGD, NPEPPS, ANKRD26, ZNF251, DNAJC13,
JAK1, ZNF664, SPAG1, ITSN2, CYFIP2, RPEL1, ZBTB33, CTAGE8, SNX4, KLF10, AGPS, ELOC, BBS5, FRAS1, TNKS, RPAP3, AZI2, UBR3, CDH1, NAV2, ATG4A, BMPR2, IL13RA1, TBC1D23, AKR1C1,
CCDC80, COL4A5, STAT1, PSMD5, CTAGE9, NHLRC2, RAB1A, SYNJ1, PLCL2, ZNF451, ACSL4, SLC25A24, MIPOL1, NOTCH2, ZBTB21, SYTL2, BCLAF1, LUZP1, SESN1, PCNX4, ZNF217, PTAR1, CAMK2N1, ARMCX3, TERF1,
GSDME, SETD2, H3-5, STXBP3, IGF2, HPS3, SCD, ZFP90, SPTY2D1, CPEB4, RNF11, COPS2, USP47, JMJD1C, SCOC, CLK1, PAPOLG, PTP4A1, COPS8, CBX5, PTPN11, QSER1, ARHGAP12, GOLGA4, HNRNPLL,
APPBP2, PER1, SELENOI, CYB5B, TRAPPC11, ANTXR1, ZMYM6, KIF13B, TMEM131, AP4E1, MAN1A2, TIA1, ANXA4, FGD4, SP4, CLGN, ARFGEF2, FNBP1L, MITF, WIPF1, PAWR, PLSCR1, MBTPS2, RASA1, ADGRG6,
RMP64, MKKS, NRG1, WDR17, RASAL2, PATJ, RAB5A, ICE2, PDCD6IP, CHD9, ADCY7, MAP4K5, UBE2W, FGA, TASOR2, STXBP5, DHX36, ACAP2, FAM91A1, AGTPBP1, TLN2, NEO1, PAFAH1B1, TTC33, SERP1,
NUAK1, PDZD8, ARHGAP28, CDK13, GLIS3, PTPN12, ELF1, YME1L1, QKI, ALG2, USP32, ZZEF1, FERMT2, SEPSECS, RFK, EIF4A2, LRRC40, ARHGAP5, SLC25A46, CLTC, BNIP2, MTFR1, TRPC1, ATF2, IARS1,
PLS3, FOXN2, HGD, FAM204A, PDE3A, MYPN, HERC1, PABPC1, RHOBTB3, NCKAP1, FIP1L1, LYPLAL1, S1PR3, MORC4, MYO1E, USP45, PCMTD1, TNFAIP8, RECK, NDUFS1, IFNGR1, HPS5, ITM2B, FNDC3A, C1S,
SMAD5, MBTD1, ASAH1, GULP1, FHIP2A, DEPDC7, AKAP9, CTAGE15, PLEKHH2, UBR1, ASCC3, RAPH1, PRRC1, DAB2, AGGF1, GPRIN3, PPM1B, IPO7, HSPA4L, KLHDC10, MARCKS, TRAPPC8, CAMK2D, ZDHHC20, SPIN1,
SHOC2, FAM169A, MIB1, POLR2K, EDEM3, KLF3, CD46, TMED7, NR1D2, SKIC3, MIER1, HOXC13, DNAAF9, TUFT1, ZC2HC1A, CYP24A1, SEC23B, GOLGA7, SRFBP1, USP6, PCNP, CPNE3, PRKDC, GGPS1, MYOF,
NEK7, CTDSPL2, ABRAXAS2, MTPN, RAB23, WDR72, UBE2Q2, RC3H2, VPS13C, GABRB3, RAB14, ZNF711, ZNF609, USP9X, KPNA4, UBR2, NEDD1, A1CF, DICER1, FLRT3, STAT4, DOCK5, TMOD3, KLF12, TBCEL,
ITGAV, SLK, PRDM1, VEZT, SAT1, NDFIP1, SELENOT, KLHL9, RNF14, RIC1, GFPT1, RBBP9, DCPH1, CCDC90B, GOPC, TGFB2, SH3GLB1, SAV1, RAB18, BBS7, TGFBR1, MFSD6, GPCPD1, LARP4, ZNF770,
UTRN, WDR43, LMBRD1, LSM8, DLC1, TMCC1, IFRD1, FBXO28, TRAM1, TWF1, NEK9, TSPAN13, GTF2A1, TRAM2, EXOC5, CHUK, FXR1, RFX7, SYNPO2, MPDZ, CPD, UQCRB, PIK3CA, BRWD3, ZMYM4,
ACSL3, GIN1, EML1, EML4, ZDBF2, LRRK1, PGAP1, AHCYL2, PPP4R2, EPS8, DMXL2, ELP1, ABCG2, IPMK, ARRDC4, BBS12, WNK1, GPD1L, NPR3, PER2, CALD1, OTUD4, LBH, PEX13, SMARCA1,
SEC23A, CAND1, VPS26A, CILK1, NDFIP2, KCTD18, EIF4G3, FAR1, ZNF518A, TNKS2, ZNF189, WDR3, MAP7, MOB1A, DLD, NDRG2, PYGO1, OTULINL, RBMS3, USP37, KMT2C, DPH3P1, CFAP97, JAG1, UBN2,
YTHDC1, NFAT5, STK38, SLFN5, PPP2R2A, TCP11L1, TDRP, ZNF507, ALDH1A1, KIDINS220, CD2AP, SLC7A7, IKZF5, GALNT7, GCC2, USP38, IVNS1ABP, MTMR6, MAPK6, UGP2, VIRMA, CYBRD1, ZC3H6, ASXL2, WDR26,
MED13, CRIM1, UBR5, SLC41A2, HIVEP1, PROS1, ECT2, MAP4K3, SIX4, CPLANE1, ATOSA, TGFBR2, RIOK2, BIRC2, ROCK2, MFAP1, LRRK2, HECTD1, PPP2CB, PPIL4, CRACD, BDH2, ACBD5, ABCD3, GFRA1,
ITPR2, DCTN4, FBXO22, SEL1L, TMF1, TRIQK, SAMD8, LAMP2, PEX1, SPTLC2, AKR1C4, PUS7L, TNS1, PALLD, TMEM168, SLC30A6, SCARB2, ZFAND1, RP2, AOPEP, RAB10, TM7SF3, TRNT1, ADAM10, HSD17B12,
KRT86, RNF111, FPGT, VCPIP1, BTG1, ACTR2, CHIC1, CADM1, DUSP16, FBXW2, CEP57, LRP6, MOB3B, BCOR, C2CD3, ACO1, SHROOM3, ERN1, TIGD2, PAQR3, TLCD4, NACC2, ZBTB38, SULF2, AZIN1,
TMED2, TBK1, COL4A4, MDM2, PRP4K, BLTP3B, KLF9, NBEAL1, MTM1, BMAL1, RASSF6, HSD17B4, CD302, CEP290, CLIC4, OSBPL10, NCK1, LNPEP, MR1, CWC22, RAB30, AFAP1L2, PTPRG, COL12A1, CGGBP1,
TMEM38B, RNF6, KITLG, DPY19L4, ZZZ3, PPP1CB, TCIM, HSPH1, SRPK2, WRN, GPATCH2L, ITGA2, TUT7, CDC50A, PDE4D, CTAGE6, LYSMD3, VPS37A, NR4A3, ST6GAL2, MOSPD2, ZFYVE16, SOS1, EFR3A, PRKACB,
MYO1B, VPS50, ZNF518B, MEGF9, WWP1, APC, RND3, PRPF40A, ZNF561, CLASP2, GRSF1, AGL, ELK4, TEAD1, OSBPL3, ATP8B1, ATG2B, RAB8B, WDR44, AKR1C2, IDH1, PGM2L1, PLCB4, INTS8, UBL3,
ATAD2B, CLIP4, SCAF11, ADAM9, GABARAPL3, TCEA1, DDHD2, TAX1BP1, DRAM1, COPB1, MAP9, MRPL19, NCOA7, ARF6, ARL13B, PLK2, ARFGEF1, ARHGAP35, IRS1, PANK3, ARL5B, RB1, TPP2, ZNF266, PCF11,
KCTD3, AJUBA, DENND11, ATP2A2, SERPINE1, CHORDC1, CDC14C, SPAST, XPC, SRP54, SMARCA5, PTPN13, TMEM263, BDNF, WWC2, HCFC2, PRKAB2, CREBZF, PABPC3, SCRN3, ANKRD33B, PHLDB2, ANO6, BTAF1, STOM,
LIMS1, BAG5, KRCC1, CBLB, ZNF605, LRRC8D, MAP3K2, CDC14B, ADPRM, TMEM135, PHF3, TRIAP1, PRKAA1, PIK3C2A, FAM241A, YTHDC2, SEMA3C, FGD6, EDA2R, RIMOC1, CCDC50, ANKRD50, TPD52, SOCS4, SPARC,
EHBP1, WAPL, TMX3, ZDHHC6, VGLL3, NF1, TBX18, RAD50, PLCB1, USP53, GTF2A2, BLTP1, RAB2A, SLC27A2, LATS1, EPB41L5, LACTB2, TOGARAM1, ZBTB6, SEC31A, TJP1, LTBP2, COQ10B, TMEM167B, NRCAM,
STK38L, SCN9A, TNPO1, SEC23IP, CSNK2A1, SOCS6, ANKIB1, JMY, N4BP2, SLC35F5

Gene list: PMC8724546-Table1.XLSX-Down-regulated Gene list-Down-regulated Gene List
Study: PMC8724546
